Category: Transcription factor: bZIP
Species: Caenorhabditis elegans
Database: WormCat

Genes (24):
zip-9, maf-1, atfs-1, zip-7, atf-8, atf-7, zip-6, cebp-1, mml-1, zip-2, jun-1, atf-2, ceh-39, ces-2, zip-1, C16A11.4, sknr-1, zip-10, zip-11, zip-3, zip-4, zip-5, cebp-2, zip-8
